Organism: Pseudomonas aeruginosa PAO1
Source: Gene Ontology annotations
Aspect: biological process
Evidence codes: IMP mutant phenotype

Genes annotated directly (10):
- algU (RNA polymerase sigma factor AlgU): involved in, IMP PMID:20348252
- amrZ (alginate and motility regulator Z): involved in, IMP PMID:10476040
- bfiS (protein BfiS): involved in, IMP PMID:19936057
- bfmR (protein BfmR): involved in, IMP PMID:19936057
- gacA (response regulator GacA): involved in, IMP PMID:11401724
- mifR (DNA-binding response regulator MifR): involved in, IMP PMID:19936057
- PA2523 (two-component response regulator): involved in, IMP PMID:22666466
- PA4843 (two-component response regulator): involved in, IMP PMID:24603766
- pprB (two-component response regulator PprB): involved in, IMP PMID:21091863
- rpoS (RNA polymerase sigma factor RpoS): involved in, IMP PMID:20735777

GO term: positive regulation of single-species biofilm formation on inanimate substrate
Any process that activates or increases the frequency, rate or extent of single-species biofilm formation on inanimate substrate.
Identifier: GO:1900233
Synonyms: up regulation of single-species biofilm formation on inanimate substrate; up-regulation of single-species biofilm formation on inanimate substrate; upregulation of single-species biofilm formation on inanimate substrate
Parent terms: is a positive regulation of single-species biofilm formation; is a regulation of single-species biofilm formation on inanimate substrate
Regulates: positively regulates single-species biofilm formation on inanimate substrate
